# TG(22:5(7Z,10Z,13Z,16Z,19Z)/18:3(6Z,9Z,12Z)/o-18:0)

Organism: Homo sapiens
Source: Harmonizome dataset HMDB Metabolites of Enzymes
Set type: metabolite
Association: protein-metabolite associations by manual literature curation
Measurement: association by literature curation

Genes (34):
LIPF LIPA SLC27A1 P4HB CD36 MOGAT2 APOA5 PNPLA4 APOA4 DGAT2 APOB PNPLA3 LPL APOA1 CETP MOGAT3 CEL MTTP PLB1 DGAT1 CPT1A MGLL CPT1B PNLIP LIPE
CES1 LIPG CPT2 PNLIPRP2 APOC3 PNLIPRP1 MOGAT1 APOE LIPC

Link: http://www.hmdb.ca/metabolites/HMDB55854
